# PMC2729321__F3

Organism: Homo sapiens
Source: Harmonizome dataset PFOCR Pathway Figure Associations 2024
Set type: pathway
Association: protein-pathway associations extracted from figures in published literature
Measurement: association by literature curation

Is NFKB a good target for cancer therapy? Hopes and pitfalls (Pathway Figure Optical Character Recognition, )

Genes (8):
RELA, TRAF2, TRAF5, RELB, TRAF6, CYLD, TRAF3, MLN

Study: PMC2729321
Link: https://pfocr.wikipathways.org/figures/PMC2729321__F3.html
